Structure: glomerular capillary endothelium
Species: Mus musculus
Database: Alliance of Genome Resources curated wild-type expression
Identifier: EMAPA:36883
Parent terms: part of glomerular capillary system
Aspect: anatomical structure

Genes expressed here (4):
- Cd34 (CD34 antigen): (TS27, immunohistochemistry) PMID:10446940
- Pecam1 (platelet/endothelial cell adhesion molecule 1): (TS26, immunohistochemistry) PMID:28148530; (TS27, immunohistochemistry) PMID:28148530
- Usp40 (ubiquitin specific peptidase 40): (TS26, immunohistochemistry) PMID:28148530; (TS27, immunohistochemistry) PMID:28148530
- Vwf (Von Willebrand factor): (TS28, immunohistochemistry) PMID:7526952
